# PSEN1

Organism: Homo sapiens
Source: miEAA, miRTarBase mature

microRNAs (7):
hsa-miR-374c-5p, hsa-miR-562, hsa-miR-5000-5p, hsa-miR-655-3p, hsa-miR-935, hsa-miR-183-5p, hsa-miR-155-5p
